MHC protein binding
Xenopus laevis, Gene Ontology annotations

Binding to a major histocompatibility complex molecule; a set of molecules displayed on cell surfaces that are responsible for lymphocyte recognition and antigen presentation.

Identifier: GO:0042287
Synonyms: major histocompatibility complex binding
Parent terms: is a signaling receptor binding
Child terms with annotated genes: MHC class II protein binding (2)
Aspect: molecular function
Evidence codes: IEA electronic annotation

Genes annotated directly (1):
- tap2.L (transporter 2, ATP-binding cassette, sub-family B (MDR/TAP) L homeolog): enables, IEA

Further genes annotated to more specific terms (2):
- cd74.L (CD74 molecule L homeolog)
- cd74.S (CD74 molecule S homeolog)
